Organism: Rattus norvegicus
Source: miEAA, GO Annotations indirect mature

microRNAs (1):
rno-miR-30b-5p

microRNA set: negative regulation of glomerular mesangial cell proliferation (GO:0072125)
